# Norovirus GII/Hu/JP/2011/GII/Yuzawa/Gira2HS VP1 (gene: VP1)

Organism: Homo sapiens
Source: Enrichr library Virus-Host PPI P-HIPSTer 2020
Set type: human proteins that interact, or are predicted to interact, with a virus or viral protein
Resource: http://phipster.org/

Genes (23):
APP BRCA1 CDK2 CSNK2A1 EP300 FN1 GRB2 HSPA5 IGSF8 ITGA4 NPM1 RB1 SFN SIRT1 SUMO2 TP53 VCAM1 YWHAB YWHAE YWHAG YWHAH YWHAQ YWHAZ
